GO term: positive regulation of wound healing
Species: Rattus norvegicus
Database: Gene Ontology annotations
Description: Any process that increases the rate, frequency, or extent of the series of events that restore integrity to a damaged tissue, following an injury.
Identifier: GO:0090303
Parent terms: is a regulation of wound healing; is a positive regulation of response to wounding
Regulates: positively regulates wound healing
Child terms with annotated genes: positive regulation of blood coagulation (26); positive regulation of vascular wound healing (7); positive regulation of wound healing, spreading of epidermal cells (5)
Aspect: biological process
Evidence codes: IEA electronic annotation; IMP mutant phenotype; ISO sequence orthology; ISS sequence or structural similarity

Genes annotated directly (8):
- Src (SRC proto-oncogene, non-receptor tyrosine kinase): involved in, IMP PMID:20537760
- Ccl2 (C-C motif chemokine ligand 2): involved in, IMP PMID:12831234
- Ptger4 (prostaglandin E receptor 4): involved in, IMP PMID:16515909
- Reg3g (regenerating family member 3 gamma): involved in, ISS; IEA; ISO
- Plcg1 (phospholipase C, gamma 1): involved in, IMP PMID:20537760
- Ddr2 (discoidin domain receptor tyrosine kinase 2): involved in, IMP PMID:26674152
- Mir21 (microRNA 21): involved in, IMP PMID:27798620
- Arfgef1 (ARF guanine nucleotide exchange factor 1): involved in, ISS; IEA; ISO

Genes annotated directly: involved in, ISO (16):
Opn5, Duox2, Actg1l1, Actg1, Insl3, Hras, Clec7a, Hmgb1, Arhgef2, Duox1, Itgb1, Kank1, Ptk2, Ocln, Ccn4, Mir29a

Genes annotated directly: involved in, ISS; ISO (4):
- Prkce (protein kinase C, epsilon)
- Reg3a (regenerating islet-derived 3 alpha)
- Tmem97 (transmembrane protein 97)
- Anxa1 (annexin A1)

Genes annotated directly: involved in, IEA; ISO (8):
- Dsc2 (desmocollin 2)
- Cldn4 (claudin 4)
- Adra2a (adrenoceptor alpha 2A)
- Cldn3 (claudin 3)
- Cldn1 (claudin 1)
- Dmtn (dematin actin binding protein)
- Mylk (myosin light chain kinase)
- Hbegf (heparin-binding EGF-like growth factor)

Further genes annotated to more specific terms (38):
- Mir451a (microRNA 451a)
- Rreb1 (ras responsive element binding protein 1)
- Cpb2 (carboxypeptidase B2)
- Cxcr4 (C-X-C motif chemokine receptor 4)
- F2 (coagulation factor II, thrombin)
- Hpse (heparanase)
- Foxc2 (forkhead box C2)
- F7 (coagulation factor VII)
- Serpinf2 (serpin family F member 2)
- Cd36 (CD36 molecule)
- Ano6 (anoctamin 6)
- F12 (coagulation factor XII)
- Emilin2 (elastin microfibril interfacer 2)
- Plg (plasminogen)
- Hrgl1 (histidine-rich glycoprotein like 1)
- Tbxa2r (thromboxane A2 receptor)
- Mir221 (microRNA 221)
- Thbs1 (thrombospondin 1)
- Fermt2 (FERM domain containing kindlin 2)
- F3 (coagulation factor III, tissue factor)
- F2r (coagulation factor II (thrombin) receptor)
- Prdx2 (peroxiredoxin 2)
- Hif1a (hypoxia inducible factor 1 subunit alpha)
- S100a9 (S100 calcium binding protein A9)
- Vegfb (vascular endothelial growth factor B)
- Nfe2l2 (NFE2 like bZIP transcription factor 2)
- Enpp4 (ectonucleotide pyrophosphatase/phosphodiesterase 4)
- LOC134486712 (platelet glycoprotein 4-like)
- Serpine1 (serpin family E member 1)
- Fermt1 (FERM domain containing kindlin 1)
- St3gal4 (ST3 beta-galactoside alpha-2,3-sialyltransferase 4)
- Cd36l1 (CD36 molecule like 1)
- Vwf (von Willebrand factor)
- Mtor (mechanistic target of rapamycin kinase)
- Xbp1 (X-box binding protein 1)
- Apoh (apolipoprotein H)
- Hrg (histidine-rich glycoprotein)
- Smoc2 (SPARC related modular calcium binding 2)
